# Fulvestrant

Organism: Homo sapiens
Source: DSigDB
Evidence: text mining of abstracts

Genes named with it (25):
- ABCA1 (ATP binding cassette subfamily A member 1): PMID 21966546, 23247057, 20874728, 21595894, 21792889
- AKR1B1 (aldo-keto reductase family 1 member B): PMID 20164664, 22017761, 22234368, 22535971, 22535971, 22613849
- BCL2 (BCL2 apoptosis regulator): PMID 20305694, 21172805, 20876285, 23609470, 22961366, 20457620
- CDT1 (chromatin licensing and DNA replication factor 1): PMID 24462822, 24747123, 21801281, 23064032, 23064032, 24298433
- DDR2 (discoidin domain receptor tyrosine kinase 2): PMID 24924416, 24513268, 21642474, 23857583, 24448819, 24448819
- EGF (epidermal growth factor): PMID 22646768, 23609470, 23153318, 22560634, 20068169, 23605692
- EGFR (epidermal growth factor receptor): PMID 23881388, 22317766, 21639949, 24924416, 23399957, 20332324
- EPHB2 (EPH receptor B2): PMID 23466753, 22383111, 23686416, 23772748, 23362266, 24379833
- ERBB2 (erb-b2 receptor tyrosine kinase 2): PMID 19875750, 20306159, 24513268, 21966546, 20876285, 22840697
- ERBB3 (erb-b2 receptor tyrosine kinase 3): PMID 21639949, 23999432, 23609470, 21396094, 24819550, 22123186
- EREG (epiregulin): PMID 20938664, 22549111, 24505287, 20104523, 20104523, 22826433
- ESR1 (estrogen receptor 1): PMID 21729658, 22286314, 22795960, 24335365, 21847409, 21075433
- ESR2 (estrogen receptor 2): PMID 20061804, 20034504, 20034504, 20405008, 20874728, 21248290
- IGFBP1 (insulin like growth factor binding protein 1): PMID 21464335, 22444722, 23649836, 23649836, 22427208, 22427208
- MAPK3 (mitogen-activated protein kinase 3): PMID 20874728, 22673740, 24440569, 23686416, 23772748, 24758408
- MERTK (MER proto-oncogene, tyrosine kinase): PMID 24793639, 20034504, 20034504, 20651347, 20826728, 24440569
- MTOR (mechanistic target of rapamycin kinase): PMID 23299092, 23714446, 21362200, 21339261, 22149876, 23605692
- MYC (MYC proto-oncogene, bHLH transcription factor): PMID 22396492, 22892083, 20525379, 22896656, 21863258
- NR4A1 (nuclear receptor subfamily 4 group A member 1): PMID 23542955, 23443928, 20306159, 25028579, 20156170, 23153318
- PCNA (proliferating cell nuclear antigen): PMID 20525379, 22383111, 22896656, 21284537, 20145171
- PGR (progesterone receptor): PMID 22286314, 21075433, 23881388, 23500091, 21473877, 21276249
- PRL (prolactin): PMID 21464335, 22017761, 21276249, 20700755, 23523357, 24407733
- TP53 (tumor protein p53): PMID 22549111, 23077249, 24747123, 22041887, 20549698, 20549698
- TSC1 (TSC complex subunit 1): PMID 24837491, 23159849, 22538444, 24643679, 20457620, 22383111
- VEGFA (vascular endothelial growth factor A): PMID 22548798, 24924416, 23088607, 23801303, 22015101, 22162424
